cerebral infarction;
Homo sapiens, Harmonizome dataset GAD Gene-Disease Associations

Set type: disease
Association: gene-disease associations curated from genetic association studies
Measurement: genetic association by data aggregation from genome-wide association and other genetic association studies

Genes (8):
ACE, APOB, APOH, CCL5, CYP4F2, IL4, P2RY2, SOD3
